# Multifocal choroiditis

Organism: Homo sapiens
Source: Enrichr library Rare Diseases AutoRIF ARCHS4 Predictions
Set type: genes associated with a disease
Resource: https://amp.pharm.mssm.edu/geneshot/

Genes (200):
ABCD1, ACSL1, ADAM8, ADGRE2, ADORA2A, AMPD3, ANPEP, ANXA11, AP5B1, APOBR, AQP9, ARAP1, ARHGAP27, ARHGEF11, ARHGEF2, ARRB2, ARSA, BCL3, C1QA, C1QC, C2, C5AR1, CASP5, CCR1, CCR5,
CD14, CD274, CD40, CD68, CEBPB, CHMP4B, CHST15, CREG1, CTDSP1, CTSD, CTSS, CTSZ, CXCL16, CYBA, CYP27A1, CYTH1, DHX58, DNM2, EFHD2, EHBP1L1, EHD1, ELF4, ELL, EMILIN2, FBRS,
FCGRT, FLVCR2, FMNL1, FOSL2, FURIN, GAA, GAK, GBP2, GMIP, GNAI2, GPR132, GPR84, GRAMD1A, GRINA, GRK2, GRN, H6PD, HCK, HELZ2, HLA-A, HLA-E, ICAM1, IFI30, IFNGR2, IL10RA,
IL13RA1, IL1RN, IL6R, IRF1, IRF5, ISY1-RAB43, ITGAX, KCNQ1, KHNYN, KIAA2013, KLF13, LAMP1, LAPTM5, LGALS9, LILRB2, LILRB3, LILRB4, LITAF, LRP10, LYN, MAN2B1, MAP2K3, MAP3K11, MAPKAPK2, METRNL,
MGAT1, MMP19, MOB3C, MVP, MX2, MYO9B, NADK, NCF2, NFKB1, NFKB2, NFKBIE, NINJ1, NPL, NR1I2, NUCB1, OGFR, OSCAR, PARP10, PARP12, PCK2, PFKFB3, PIK3R5, PILRA, PIM3, PLAUR,
PLEKHM2, PLEKHO1, PLEKHO2, PML, PPP1R18, PRKCD, PSAP, RAB20, RAB35, RAB5C, RAPGEF1, RELB, RHOG, RIPK1, RNF19B, RPS6KA1, RXRA, SBNO2, SDF4, SECTM1, SELENOP, SH3BP1, SIGLEC1, SIGLEC9, SIRPA,
SLAMF7, SLC15A3, SLC43A2, SLC66A2, SOCS3, SPHK1, SPI1, SPSB1, SQOR, SRC, STAT5A, STAT6, STK40, STX11, STXBP2, SUN2, TAP1, TBC1D2B, TCIRG1, TEP1, TFE3, TGFB1, THEMIS2, TICAM1, TLN1,
TLR2, TLR8, TMBIM1, TMEM127, TNFAIP2, TNFRSF14, TNFRSF1A, TNFRSF1B, TNIP1, TOM1, TPCN1, TRAF1, TRIM25, TRIP10, TYK2, TYMP, TYROBP, UNC93B1, UPF1, USF2, VASP, WDR81, XXBAC-BPG116M5.17, ZC3H12A, ZNF710
